Organism: Mus musculus
Source: miEAA, miRWalk Organs mature

microRNAs (20):
- mmu-miR-101a-3p
- mmu-miR-130a-3p
- mmu-miR-133a-3p
- mmu-miR-135a-5p
- mmu-miR-137-3p
- mmu-miR-140-5p
- mmu-miR-153-3p
- mmu-miR-155-5p
- mmu-miR-16-5p
- mmu-miR-18a-5p
- mmu-miR-196a-5p
- mmu-miR-199a-3p
- mmu-miR-1a-3p
- mmu-miR-20a-5p
- mmu-miR-21a-5p
- mmu-miR-27a-3p
- mmu-miR-29b-3p
- mmu-miR-30c-5p
- mmu-miR-363-3p
- mmu-miR-9-5p

microRNA set: Embryonic Structures
